megalocornea
Rattus norvegicus, Alliance of Genome Resources disease annotations

A corneal disease that is characterized by a bilaterally enlarged corneal diameter without an increase in intraocular pressure and that has material basis in mutation in the CHRDL1 gene.

Identifier: DOID:0060305
Synonyms: anterior megalophthalmos; congenital anterior megalophthalmia; MGC1; MGCN
Parent terms: is a X-linked recessive disease; is a corneal disease; is a Hereditary Eye Diseases
Evidence codes: IEA electronic annotation

Associated genes (2):
- Chrdl1 (chordin-like 1): implicated via orthology, IEA based on CHRDL1 (Hsa)
- Ltbp2 (latent transforming growth factor beta binding protein 2): implicated via orthology, IEA based on LTBP2 (Hsa)
